# AH 6809

Organism: Homo sapiens
Source: Probes & Drugs

Targets (15):
- ALDH1A1 (aldehyde dehydrogenase 1 family member A1): biochemical pActivity 4.4
- HSD17B10 (hydroxysteroid 17-beta dehydrogenase 10): biochemical pActivity 4.8
- KMT2A (lysine methyltransferase 2A): biochemical pActivity 4.4
- PTGER1 (prostaglandin E receptor 1): antagonist; biochemical pActivity 5.95
- LEF: biochemical pActivity 4.9
- HPGD (15-hydroxyprostaglandin dehydrogenase): biochemical pActivity 4.4
- HPGDS (hematopoietic prostaglandin D synthase): biochemical pActivity 5.85
- PTGER3 (prostaglandin E receptor 3): antagonist; biochemical pActivity 5.8
- CYP2C9 (cytochrome P450 family 2 subfamily C member 9): biochemical pActivity 4.5
- PTGER2 (prostaglandin E receptor 2): antagonist; biochemical pActivity 5.9
- KDM4E (lysine demethylase 4E): biochemical pActivity 4.55
- TP53 (tumor protein p53): biochemical pActivity 4.8
- MEN1 (menin 1): biochemical pActivity 4.4
- SLCO2A1 (solute carrier organic anion transporter family member 2A1): biochemical pActivity 5.36
- PTGDR (prostaglandin D2 receptor): antagonist; biochemical pActivity 5.8
